Organism: Mus musculus
Source: Mouse Genome Informatics, Mammalian Phenotype annotations of single-gene genotypes

Genes whose perturbation gives this phenotype (27):
- Adgrb1 (adhesion G protein-coupled receptor B1): Adgrb1<tm1Egvm>/Adgrb1<tm1Egvm> PMID:25751059
- Camk2a (calcium/calmodulin-dependent protein kinase II alpha): Camk2a<tm1Sva>/Camk2a<+> PMID:18803808
- Cdh2 (cadherin 2): Cdh2<tm1.1Ayki>/Cdh2<tm1.1Ayki> PMID:33494786
- Cntnap4 (contactin associated protein-like 4): Cntnap4<tm1Pele>/Cntnap4<+> PMID:24870235; Cntnap4<tm1Pele>/Cntnap4<tm1Pele> PMID:24870235
- Cttnbp2 (cortactin binding protein 2): Cttnbp2<em1Yph>/Cttnbp2<em1Yph> PMID:32492416
- Dlgap2 (DLG associated protein 2): Dlgap2<tm1.1Ssfg>/Dlgap2<tm1.1Ssfg> PMID:25071926
- Fmr1 (fragile X messenger ribonucleoprotein 1): Fmr1<tm1.1Ics>/Fmr1<tm1.1Ics> PMID:33692361
- Ftsj1 (FtsJ RNA 2'-O-methyltransferase 1): Ftsj1<tm1Tomik>/Y PMID:33771871
- Gprasp2 (G protein-coupled receptor associated sorting protein 2): Gprasp2<tm1.1Jpe>/Y PMID:30926797
- Kndc1 (kinase non-catalytic C-lobe domain (KIND) containing 1): Kndc1<tm1Mnkm>/Kndc1<tm1Mnkm> PMID:28264072
- Lhfpl4 (lipoma HMGIC fusion partner-like protein 4): Lhfpl4<tm1Lex>/Lhfpl4<tm1Lex> PMID:28978485
- Lrfn2 (leucine rich repeat and fibronectin type III domain containing 2): Lrfn2<tm1.1Jaru>/Lrfn2<tm1.1Jaru> PMID:28604739
- Lrfn3 (leucine rich repeat and fibronectin type III domain containing 3): Lrfn3<tm1(KOMP)Vlcg>/Lrfn3<tm1(KOMP)Vlcg> PMID:27480238
- Nlgn2 (neuroligin 2): Nlgn2<tm1.1Gchn>/Nlgn2<tm1.1Gchn> PMID:29859117
- Nrn1 (neuritin 1): Nrn1<tm1.2Ndiv>/Nrn1<tm1.2Ndiv> PMID:22190461
- Nrxn3 (neurexin III): Nrxn3<tm4.1Sud>/Nrxn3<tm4.1Sud> PMID:23827676
- Nsf (N-ethylmaleimide sensitive fusion protein): Nsf<tm1Himat>/Nsf<+> PMID:34745222
- Pak2 (p21 (RAC1) activated kinase 2): Pak2<Gt(OST104058)Lex>/Pak2<+> PMID:30134165
- Ppfia3 (protein tyrosine phosphatase, receptor type, f polypeptide (PTPRF), interacting protein (liprin), alpha 3): Ppfia3<em1Pska>/Ppfia3<em1Pska> PMID:29439199
- Rps23rg1 (ribosomal protein S23, retrogene 1): Rps23rg1<em1Ywuz>/Rps23rg1<em1Ywuz> PMID:30292394
- Rps6ka3 (ribosomal protein S6 kinase A3): Rps6ka3<tm1.1Kry>/Rps6ka3<tm1.1Kry> PMID:23742761
- Shank3 (SH3 and multiple ankyrin repeat domains 3): Shank3<tm2Gfng>/Shank3<tm2Gfng> PMID:21423165; Shank3<tm2Gfng>/Shank3<tm2Gfng> PMID:30610205
- Smc3 (structural maintenance of chromosomes 3): Smc3<tm1.2Toshi>/Smc3<+> PMID:28408410
- Taok1 (TAO kinase 1): Taok1<em1Bcgen>/Taok1<+> PMID:37656623
- Tmem59 (transmembrane protein 59): Tmem59<tm1.1Tqw>/Tmem59<tm1.1Tqw> PMID:28058580
- Trmt10a (tRNA methyltransferase 10A): Trmt10a<em1Tomik>/Trmt10a<em1Tomik> PMID:38950903
- Vrk3 (vaccinia related kinase 3): Vrk3<Gt(YTA189)Byg>/Vrk3<Gt(YTA189)Byg> PMID:28899869

Phenotype: abnormal postsynaptic density morphology
any structural anomaly of the electron dense network of proteins within and adjacent to the postsynaptic membrane of an asymmetric, neuron-neuron synapse
Identifier: MP:0020551
Synonyms: abnormal neuronal post-synaptic density morphology; abnormal neuronal postsynaptic density morphology; abnormal post synaptic density morphology; abnormal post-synaptic density morphology; abnormal post-synaptic density of dendrite morphology; abnormal postsynaptic density of dendrite morphology
Parent terms: is a abnormal postsynapse morphology; is a abnormal asymmetric synapse morphology
